Cerebrovascular Disorders
Homo sapiens, Comparative Toxicogenomics Database

Identifier: MESH:D002561

Marker or mechanism genes (6):
- CXCL10 (C-X-C motif chemokine ligand 10): PMID 29114965
- MBP (myelin basic protein): PMID 15159442
- EDN1 (endothelin 1): PMID 17578707
- IL17A (interleukin 17A): PMID 29114965
- CRP (C-reactive protein): PMID 29114965
- IL1RN (interleukin 1 receptor antagonist): PMID 29114965

Therapeutic target genes (2):
- PLAU (plasminogen activator, urokinase): PMID 1265806, 17308290
- VEGFAA: PMID 24128854
